# ZBTB12 (zinc finger and BTB domain containing 12)

Organism: Homo sapiens
Source: GTRD 20.06
Method: at least one ChIP-seq meta-cluster of the factor in the promoter, -1000 to +100 bp from the transcription start site

Bound genes (1433):
CFLAR ZFP91 WDR11 TM9SF2 EFCAB7 CDNF GNB2 ENSG00000242337 MIDN SAFB LOC101927495 GUCY1A1 ADRA1A DHPS LINC00240 ZBTB26 BCL9 ENSG00000272081 MYO5C MACO1 ATP2A2 TTC13 RRS1-DT HEATR5A AURKAIP1
TBC1D17 ST13 CRTAP ITPK1 MIR5091 ATP11A RHCE TSC22D1 ZNF566 ENSG00000180071 OSCAR ACTA2 COPB1 SF3B4 LSM14A CTU1 ZNFX1 CREB3 PICK1 MVK MRPS26 C6orf62 ENSG00000215878 LINC02739 CA11
RIC8B RPS6KA2 XPC DLAT C10orf67-AS1 WDR11-DT PRKCSH ZNF603P ANO10 SP4 SESN1 FAM174C CORO6 STX16 NCAPD3 EPHB4 RSPH4A ALKBH3-AS1 KAT6B ZNF775 HOXA-AS3 ENSG00000213904 ARID4A SLC25A4 PIBF1
ARHGEF12 ENSG00000176700 ZNF687-AS1 TOP3B BRF1 AC015726.2 AP3B1 PIM2 AC004895.1 URGCP HEXA LINC01003 NHSL3 HMGN4 MSMO1 MAP7D1 ENSG00000260729 AC025437.4 CLCN3 PTPN14 AC027682.4 ANO8 ZNF736 EPHA7 THOC7
PPP2R5A YAP1 ABCA15P RBM10 HAUS4 ZNF460-AS1 MED20 PSMD11 SLC25A25 TEX22 FAM86HP AL049648.1 YAP1-DT ACAT1 B4GALT6 CCNO SLC27A6 NBEAL1 CHUK AC005523.1 AL121970.1 ILDR2 HSPA2 RUNDC1 VPS35L
HMGN3 RBM17 ENSG00000268889 ENSG00000267191 PAPSS1 KCNIP2-AS1 PAFAH1B3 NDUFA10 HMG20A PABIR2 ODAD3 ZNF609 POU2F1 RIBC1 NKIRAS2 KPNB1 AC104564.2 FAM117A NABP2 MORN1 ROBO3 TTC23L-AS1 ANGEL2 LINC00472 MKNK2
RSRC1 LTBP4 PALM2AKAP2 DGAT2-DT ENSG00000232298 SFXN5 ENSG00000235042 UTP25 ZMYM6 PDE4DIP ZNF44 AAAS RTCA ZNF546 UBAP2L FAM228B NCKIPSD CCND2 TMEM147 MIR615 AL137856.1 SNAP47 SAP30BP CYP20A1 LIG3
DCAF7 DALRD3 LGALS1 BARHL2 RPL23A LOC646012 PELP1 DNAJB12 RCBTB2 ZFAS1 CLDN23 ENSG00000233509 BIVM VWA3B POLR1HASP PACS1 CDK11A FABP5P3 NTAN1 PTBP2 ENSG00000248503 HOXC6 GSE1 AC015813.1 ENSG00000186854
ZNF585B STIM1 DRC4 AP002770.1 SMAD6 AHCTF1 ENSG00000260806 CCNG2 PCID2 MEA1 SLFN5 LEPROT MYBL1 PC ARMH4 VIPAS39 AC008572.1 GCFC2 ARV1 EFCAB6 UBE3B VIRMA-DT NUP133 NHS ENSG00000279086
AC243773.2 PGF YIF1B GINS3 LLPH-DT DCAF8-DT INTS14 ACVR1 CCNL1 SERTAD4 SPEN ZNF217 DIS3L2 RASD2 NDUFS7 RRP9 RTTN LENEP CDC42EP4 RCOR1 CUL3 TRIM68 DNAJC13 FUT8 CUEDC1
USP3 LOC124905134 SLC29A2 CSE1L DBP SLC19A2 TBPL1 TSHZ3 ENSG00000255073 POLR3F RAI14 BCL6 DTWD1 PAM SLC35A4 ASCC1 ZNF573 MEF2A PRICKLE1 AC008734.2 AL627171.1 AL365436.2 PKN2 COMMD9 AP003774.1
ARID4B FAM221A TMEM242 RSPH3 TAF11 ARRDC1-AS1 DCLRE1C SDCCAG8 ZNF28 AC114956.3 STT3A PAK2 CDKL3 PRICKLE2-AS3 DCP1A ENSG00000227492 CCDC117 VARS2 GALNT3 SMARCD2 TUBB4B LRP11 PLCH1 NOC2L B3GALNT2
MACF1 FDFT1 LINC00667 GBA2 AC243967.3 ZSWIM6 AL157813.1 MYO5B RPA2 ENSG00000283485 GIPC1 DEGS1 ENSG00000249494 SLC31A2 TSPAN31 AC022916.1 ARMH3 SRRM2 AC009126.1 ULK3 TRDMT1 MGAT1 CEP120 MRPS31 CERT1
ZFYVE16 DNAJC17 ENSG00000225173 NAA20 MYH9-DT ENSG00000267422 MED25 IDS SUZ12 GPALPP1 ENSG00000224358 PTK2B TMEM147-AS1 LLPH AC087521.3 GLA KIF1C ABCF3 TXNRD1 UBE2Z C22orf46P SMARCAL1 AL391069.3 GPS2 HSPA2-AS1
LOC124900217 GATAD2A INKA2 KLHDC3 CAPNS1 TECR NRBP2 TMEM183A PFN4 FZR1 GLI1 LONRF1 HSPD1 ENSG00000283352 DMXL1 NUDT9 FADS2 POLR3G MYH9 AC124784.1 KPNB1-DT LAMA3 TOB1 ADNP VTA1
PEG10 VPS33A PAPOLA ULK2 STX18-AS1 CENPT C2CD3 FMNL2 PARP1 ZNF646 ZNF354B MALAT1 ENSG00000245694 NUFIP1 GATAD2B MED24 MIR6853 ELOVL5 RFTN1 SPNS1 MAP4 GATA3 FAM174B ZNF563 IGSF9B
ZNF226 ENSG00000272273 AP001178.1 CLUH C11orf68 C8orf88 PTPN1 ENGASE PLS1 TUFT1 MIR4727 LOC101929609 TATDN1 LOC124900275 KAT7 SLC30A6-DT ENSG00000264538 JARID2 NADK2 SOD1 RN7SL774P ULK4 DHX38 TRIM41 SLC35F1
CBX1 TMEM94 AC011466.1 CDKN1B GMCL1 SPPL3 CHEK2 HEXA-AS1 TMEM255A NEK8 RN7SL346P SEPTIN3 POLK GPN1 PTGES3L PIGL USP39 ZNF687 MED23 KCTD10 BCL2L13 ARMC7 RPL29 Z93241.1 ZSWIM5
AF129075.2 MATCAP2 ATAD2 MEIS1 LOC105369908 CPSF7 EWSR1 TCF3 AL139246.4 ZFAND4 TESMIN C1orf21 LMO4 TRMU VTRNA1-2 TRIO DEDD2 ERP29 ENSG00000234509 TMEM9 NCAM1 PTER ARFGAP2 AC015813.4 GPR4
CCBE1 IPO8 ENSG00000280778 RECQL5 SPANXB1 FBN2 SLC27A1 AC006213.2 CCDC121 ZNF513 PSTPIP2 EHMT1 MIB1 HNRNPAB ZNF283 MEAK7 UBXN8 DDX5 CBFB SUPT16H MRPS10 AKIRIN2 TEX10 NUS1 ATP6V1C1
SNHG7 DYNLL1 MYPN DYM TRMT13 ENSG00000176222 DDX51 TAF6 IDH3B DLGAP5 FANK1 COMMD2 MAGOH HCFC1R1 ZMYND15 IFT81 NHSL2 ENSG00000268870 BICRAL VIM ZNF3 REPIN1 TARS2 ALDH16A1 ARRDC3-AS1
SLC25A42 LEPR C1orf56 MIR4519 ENSG00000250061 ZNF776 CFAP298-TCP10L NPAS3 PLAUR HNRNPUL1 FAHD1 NRAV AGFG2 XIST CLN3 CNPY4 ZNF782 COMMD3 ENSG00000244573 HNRNPH2 KIF23-AS1 HNRNPA0 NOC4L ENSG00000264772 ENSG00000231294
NKRF ZNF436 WDR62 MADD RBM27-POU4F3 ZNF48 NUP54 HSDL2 ENSG00000259319 NEK2 TBCC LOC100507250 ZNF165 TUFM ENSG00000224616 PPP1R12A NAXE ATF6 C12orf76 ENSG00000223635 STARD3NL SLC24A1 IQSEC1 SRSF4 SLC33A1
PLCD3 LRFN3 ZRANB3 ENSG00000281613 ENSG00000267140 JMJD4 SASS6 STRN3 DUS4L FRMD5 BTK PTCH2 IFT27 DCTN4 ZNF282 INAFM1 EPHX2 SOX13 MORC3 HOXB3 FANCM TMEM219 ZNF383 AC016773.1 FBLN1
MORC4 ST6GALNAC2 RBM27 ATP7A AP3B2 FBXW7 CAPS2 ASB11 ATR GPATCH3 PTMS PIH1D1 FSAF1 ENPP3 HMGB2 RNU6-1228P LMNB2 GCHFR DRAP1 NFIB PPT2-EGFL8 ZNF554 CGRRF1 HOXB13 CLASP2
CEP250 C1GALT1C1 POMGNT2 CCNH GLB1L3 NFKBIZ TMCO1 GAL3ST4 CUEDC2 TOB1-AS1 NEK2-DT PLA2G6 HSCB PAM16 HCN3 FOSB ENSG00000256155 P4HB MILIP ENSG00000273345 BYSL SNRPA1-DT DZANK1 SNORD12C ZNF668
HBS1L POLR1H CPSF2 AKT2 HPGD PDE4D DCTN1 CHEK1 ZNF768 AC021016.3 NXF1 DIS3 YTHDF2 BBS2 TOMM34 NICOL1 LOC124901405 NUDCD1 AL645608.2 ATP6V1G2 NLRP1 ENSG00000279126 GPD2 RN7SKP114 RRM1
POGLUT2 NUP62 ENSG00000231584 MAP3K7 C10orf95-AS1 Z99572.1 SYPL2 TLCD1 CLGN NDUFB1 UBAP2 CETN3-AS1 L3MBTL2 PXMP4 CENPA AP002433.1 LRRC75B LYPD5 ARID1A ENSG00000249743 CRTC2 LCEP2 YKT6 VAV3 CPEB4
MIA2-AS1 MCF2L APPBP2 EIF4A1 ENSG00000271855 TWSG1 EFNA4-EFNA3 ENSG00000267340 PRPF38B FBXW2 IPO13 SLCO5A1 RPP40 APMAP CHCHD2P1 PHB1 CDHR4 ASPH BTN2A1 IL4I1 STX6 ZBTB35 SNX10-AS1 FRG1HP EMP3
ZNF441 BCL2L12 CHRM1 TYMS ISLR2 COG2 SLC4A7 ZNF436-AS1 NAA80 THOC6 RPS12 ENSG00000276087 CCNE1 RPL37A-DT R3HDM1 ENSG00000250913 WDR12 DNAJB4 DLK2 TGIF1 FBXO36 NUP155 STEEP1 TCP1 MIR4999
CDIP1 ZMAT2 SCO1 DCAF1 AC145207.2 UQCRH PHLPP1 HIF1AN ENSG00000245552 PTDSS2 TBC1D9 CCT6B RNF43 VLDLR-AS1 SETD6 ENSG00000267166 RBM15-AS1 GTF2H4 DACT3 JADE1 QTRT1 PTGES3L-AARSD1 INO80C NUTF2 ENSG00000225407
RER1 MN1 TTC23 AHSA1 SELENOF AC091045.1 APLP1 LRRC51 MTND5P11 NCAM1-AS2 LRRC41 HYAL3 SYNGR2 CLSTN1 TP53 SORT1 PPP6R3 NUMA1 ENSG00000272888 DKKL1 ENSG00000277830 JUND AC009495.3 KIF17 PRKCZ
CCDC8 PNKP NDUFA3 WIZ SORBS2 ATP6V0B IMPACT LRRC20 RSPH1-DT NDUFAF3 CTDSP2 RNF170 NCLN RBM8A TSACC MRPL4 CHCHD5 ENSG00000271040 APBB3 RAB11A BRCA1 JDP2 NPHS1 RO60 AC024575.1
SKIL STX16-NPEPL1 SNHG11 TSEN15 ATG16L2 ENSG00000275693 HEBP2 DHRS4-AS1 PRR14 ENSG00000259349 RNF227 AMDHD2 AC005614.1 S100A2 ELOA3D EIF4G1 ZNF879 LHX9 ALG13 XRCC6 PREPL SPTLC2 MDK USP31 LINC00680
MMAB AC131235.3 ITGA7 EIF2B5 PAXBP1 FAM76B FOXL1 SART3 MEF2C RAB11B XTBD1 MRPL16 MYCBPAP LINC00933 SLC25A17 EML2 CARD8 AGO1 POLDIP3 RAB10 ENSG00000276302 VIRMA MON1A ENSG00000250666 ENSG00000260093
MIR4716 GPSM3 ELF1 KDM1A DST FLOT1 FAM24B PARS2 CDC26 CALM1 BFSP1 ZCCHC4 BLOC1S1 AKT1S1 CTDSP1 MTF2 MRPS18C ENSG00000261067 CRLF3 SNCAIP ARPC5 GJC2 GPX1 NME1-NME2 PLD4
CXorf58 ENSG00000275198 SESN3 AC113189.3 LMNB1 MAFF ENSG00000272139 APBB2 DDIT4 RASSF1 ZNF140 AC007193.2 ATP1B2 FBXW8 PPT2 EPCIP-AS1 CDHR2 ZBTB12 AMOTL1 ENSG00000267676 STAG1-DT NFKBIL1 OGG1 AKNA PSMB3
ENSG00000274760 LAMA4 PRRT3-AS1 WDR36 ZNF717 TRAPPC3 FNBP4 STAT3 EIF4A2 RARS1 PIP4P1 FAM227B HOXD11 ZC3H10 CDK1 CDCA4 SLC1A3 ENSG00000260927 Y_RNA OLA1 NDUFS8 SDHAF2 SMC1A HNRNPA1 EVA1C
ENSG00000186448 ENSG00000177738 AC020765.2 ENSG00000225727 UBAC1 SMC3 NDUFB9 EGR1 ACTR2 IRS2 CHCHD1 NDUFS3 XPNPEP3 RASSF1-AS1 BAZ2A MSI2 LDAF1 CETN3 KLHL17 DMAC2L MAPK4 C1orf174 ZNF443 RRS1 BCAS3
MIR762HG UBE2S FKBP3 ENSG00000259712 ZNRD2 AC022726.2 FCHO2 RPS11 DMAP1 PDCD10 CHCHD2 FUZ ZNF280B ARRDC3 MAFG LAMP1 AL138831.1 ZNF460 CEP170 ENDOV INCA1 LINC02846 RAB6A ENSG00000267002 BRWD1
PTK2 PAX3 LPXN MRPL1 NBR2 PSMA4 RANBP9 TRIP12 ABHD12 LRRC28 TOR1AIP1 CUL4A GLIPR1L2 CEP41 FEM1A PLK4 JAK1 MIR6515 DYNLRB1 CCT3 FANK1-AS1 TAB2 HAGH AC110285.6 PHTF2
AP000769.2 SMG8 ZFYVE19 WDR87 AC092720.1 ZNF780A RPL36A-HNRNPH2 GNAI2 CWC25 EPRS1 GRIPAP1 RBM15 SLC3A2 ENSG00000230021 ZBTB8B COQ8A TXNDC9 ENSG00000258311 LEMD3 NUP88 CALR ZNF566-AS1 PALM2 PGK1 ESD
METTL9 KANSL1L TMPO ZSCAN26 PADI1 SIPA1L3 ITPKC STAT2 ENSG00000271741 CAV1 KMT2B BRD10 PPP1R10 ADGRL1 ECE1 DNAJB1 ZNF286A SLC1A4 ABHD13 ENSG00000260233 AL353708.3 ZNF468 DRG2 ENSG00000256591 INKA2-AS1
KLHDC9 ZFTRAF1 MXI1 ESYT1 SGF29 NPC1 MRNIP GLTC1 B3GALT9 PPM1B NOLC1 SF3A3 TBX18 OGA CAMKMT ZNF227 MIA2 TTC21B NUP107 ENSG00000255568 PRPF4 GTF2I EMP2 GIN1 AF111167.1
PRKD2 LIX1L-AS1 RIMKLB SLBP KANK1 MSRA HSP90AA1 KBTBD4 ZC3H7A HUWE1 ZIC5 AC010327.5 ABR SYTL3 FBXO24 ELP6 ENSG00000203441 AC113398.2 ERF HSD17B14 TTC23L CEP57 STT3A-AS1 SLC2A4RG SRRM2-AS1
ITGB3BP TLN1 NME1 ZC3H12C DACT3-AS1 AC025576.2 FBXW11 ENSG00000279140 PRKCH ATF5 GRHL3 CFAP418-AS1 RPL37 MICAL3 TBX6 MTRF1L IRF3 UBC SPHK1 ENSG00000226580 ZNF76 CASC2 SAMD4B ATXN7 SMAP1
GTPBP3 PARP3 EIF5 USP45 PI4KB ENSG00000263963 RAB11FIP2 POFUT3 DNAAF3 STK40 ZNF343 ZFP90 C10orf88B C10orf67 PGP RPAIN TRIM35 SAFB2 CNOT8 TFAM MYL6B ANKRD49 ATP11C PDCD7 TM9SF3
STOML1 TRPC1 VPS26B KIF23 ENSG00000188280 ZBTB14 CEP95 ZSCAN23 ANO6 APOO BRPF1 PLEKHG2 PCM1 DPF3 ENSG00000272205 EIF5A ENSG00000282501 ETV4 AC124067.1 AL353803.4 ZC3HAV1 GNPAT DOLPP1 C19orf73 GSTCD
NIPSNAP1 ERC2 FOXJ3 DMRT3 MIR548AL TAOK2 TET1 LINC01431 CDC42SE1 STX10 ENSG00000255104 TRAPPC12 SLCO5A1-AS1 DUSP6 WNT5B INTS12 DNAJB6 RPL7L1 NOL11 BOD1L1 METTL17 ENY2 FAM133B PPP6R1 MBLAC2
CCNO-DT ENSG00000229582 RHBDD1 ENSG00000227766 MCOLN1 ZFP14 DPH2 LOC392266 PDXK OSBPL1A C1orf21-DT PSCA FCHSD2 RBCK1 TEDC1 SUCO NBR1 WDR20 EIF5B ZNF337 GOLM2 TBCB XKR6 RAB3D ASF1B
PPFIA3 TJP3 EP300 SDHC LIG4 PLXDC1 ZNF862 ORAI1 COMMD1 ENSG00000224256 AGBL5 C15orf40 HSPE1-MOB4 ENSG00000226440 AC005696.1 MRPS18B TPMT DYNC2I2 MIR513C SLC9A1 AP4E1 WRAP53 PRKCZ-DT NOP16 NELFA
AC079790.1 PPME1 MIEF2 UBE2B ZNF518A HSPE1 FER BAX SLC30A6 EIPR1 DGAT2 EFNA4 ENSG00000227775 PSMA3-AS1 GGPS1 PTMA MFN2 PGM2L1 SIPA1L1-AS1 CFAP298 FRMD4B CCDC159 KRT8 GSTA4 LOC124904795
VPS72 MARCHF6 AXL SAMD8 NFATC4 RPL37A GALK2 ENSG00000254553 PGM1 PRP4K KIF11 SLC61A1 ZNF823 RBM42 ENSG00000235944 HINT2 STIP1 ENSG00000260608 GDF5 CLK4 ENSG00000204860 RNU12 UBE2Q2P1 MAPKAPK3 ENSG00000228293
XPO1 MIR1289-1 PRRT1 AP2B1 MTUS1 IMPDH1 ATP2B4 SPC24 KMT2C HOXA4 MCTP1 ENSG00000256861 HELQ FAF1 SIRAL2 MRNIP-DT NFE2L1 STX18 UFM1 AC011445.2 KIFC2 RAB11B-AS1 DAP-DT PLEKHA8P1 SPG21
NAIF1 COX6B2 WAS BATF3 ZBED8 LMNB1-DT PPIP5K2 CDH24 ENSG00000250629 CCT5 MIPEP TOPBP1 DNAJC11 TPGS1 ENSG00000258325 KBTBD6-DT ENSG00000261832 NDUFAB1 SPAG4 RNF213-AS1 ATP6V1E1 ENSG00000235647 ITFG2-AS1 DUSP22 TMEM205
HS3ST3A1 SERPINI1 PROCA1 RPS7 COQ8B ADPRM AC010654.1 TBC1D22A LINC01775 ILF2 PLEKHG4 ARID5B ENSG00000158169 ATXN2 DDX17 ARL6IP5 ZNF558 GINS1 PPP4C HSPA6 GBA1 ABHD3 CFAP20 RPL36A MAGOH-DT
PKN1 AC105137.2 TYK2 TMEM116 SNAP23 IER2 ENSG00000223745 JARID2-AS1 ACTRT3 CIC MTCO3P12 CENPU TXNL4B SNRPA1 TLX1 AP3S2 STAT6 CLTC ECEL1 VPS39 ATXN7L1 KBTBD6 JRK DMC1 EFCAB6-DT
STAG1 RSPH1 TROAP TRCR1 RBM3 PSMB7 RHBDD3 PELP1-DT
